Set: 19249085-Table4
Species: Homo sapiens
Database: Harmonizome dataset GeneSigDB Published Gene Signatures
Study: PMID:19249085
Link: http://genesigdb.org/genesigdb/signaturedetail.jsp?signatureId=19249085-Table4
Set type: PubMedID
Association: gene-PubMedID associations by PubMedID of publication reporting gene signature
Measurement: association by data aggregation

Genes (52):
AASS, ADRA2A, AGR2, ARRDC3, ATF3, ATP1A3, BEX2, CAPN9, CCL11, CHI3L1, CLCA3P, COL6A2, CORIN, CSF2RA, CTTNBP2NL, CXCL1, EFNB2, EGLN3, EIF3M, FCER2, FGFBP1, FMO3, FXYD4, GADD45G, GCLC,
GLA, GPR35, GUCA2A, IL33, KCNJ15, KLF4, LTB, NR2F6, OCSTAMP, OLR1, PIGR, PPP1R9A, RBBP4, RBP4, RETNLB, RGCC, RGS4, SCGB3A2, SCIN, SLC5A1, TDO2, TFPI2, THBS1, TNC, TNFAIP8,
TNFRSF9, UBTF
